# Congenital myasthenic syndrome with kinetic defect due to reduced ion channel conductance

Organism: Homo sapiens
Source: Orphanet rare diseases and associated genes

Associated genes (1):
- CHRNE (cholinergic receptor nicotinic epsilon subunit): disease-causing germline mutation(s), PMID:22382357

Identifier: ORPHA:716772
Parent terms: is a Congenital myasthenic syndrome with kinetic defect
